interleukin-8 receptor binding
Sus scrofa, Gene Ontology annotations

Binding to an interleukin-8 receptor.

Identifier: GO:0005153
Parent terms: is a CXCR chemokine receptor binding
Aspect: molecular function
Evidence codes: IEA electronic annotation

Genes annotated directly (1):
- CXCL8 (C-X-C motif chemokine ligand 8): enables, IEA
